GO term: positive regulation of ARF protein signal transduction
Species: Sus scrofa
Database: Gene Ontology annotations
Description: Any process that activates or increases the frequency, rate or extent of ARF protein signal transduction.
Identifier: GO:0032014
Synonyms: up regulation of ARF protein signal transduction; up-regulation of ARF protein signal transduction; upregulation of ARF protein signal transduction
Parent terms: is a regulation of ARF protein signal transduction; is a positive regulation of small GTPase mediated signal transduction
Regulates: positively regulates ARF protein signal transduction
Aspect: biological process
Evidence codes: IEA electronic annotation

Genes annotated directly (1):
- MAPRE2 (microtubule associated protein RP/EB family member 2): involved in, IEA
